Organism: Homo sapiens
Source: miEAA, miRTarBase mature

microRNAs (127):
hsa-miR-106a-5p, hsa-miR-106b-5p, hsa-miR-1237-5p, hsa-miR-125a-5p, hsa-miR-125b-5p, hsa-miR-128-3p, hsa-miR-1294, hsa-miR-1298-3p, hsa-miR-1307-3p, hsa-miR-149-5p, hsa-miR-1539, hsa-miR-17-5p, hsa-miR-185-5p, hsa-miR-186-5p, hsa-miR-1908-5p, hsa-miR-20a-5p, hsa-miR-20b-5p, hsa-miR-216a-3p, hsa-miR-219a-1-3p, hsa-miR-23a-5p, hsa-miR-23b-5p, hsa-miR-302a-3p, hsa-miR-302b-3p, hsa-miR-302c-3p, hsa-miR-302d-3p,
hsa-miR-302e, hsa-miR-3126-5p, hsa-miR-3179, hsa-miR-3180, hsa-miR-3180-3p, hsa-miR-3193, hsa-miR-3196, hsa-miR-3202, hsa-miR-328-5p, hsa-miR-342-5p, hsa-miR-345-3p, hsa-miR-3679-3p, hsa-miR-3681-3p, hsa-miR-372-3p, hsa-miR-373-3p, hsa-miR-377-5p, hsa-miR-3937, hsa-miR-3975, hsa-miR-4258, hsa-miR-4271, hsa-miR-4285, hsa-miR-4306, hsa-miR-4319, hsa-miR-4324, hsa-miR-4428,
hsa-miR-4447, hsa-miR-4472, hsa-miR-4485-5p, hsa-miR-4488, hsa-miR-4510, hsa-miR-4533, hsa-miR-4644, hsa-miR-4651, hsa-miR-4661-3p, hsa-miR-4664-5p, hsa-miR-4667-5p, hsa-miR-4697-5p, hsa-miR-4700-5p, hsa-miR-4725-3p, hsa-miR-4732-3p, hsa-miR-4747-5p, hsa-miR-5196-5p, hsa-miR-519d-3p, hsa-miR-520a-3p, hsa-miR-520b-3p, hsa-miR-520c-3p, hsa-miR-520d-3p, hsa-miR-520e-3p, hsa-miR-520f-3p, hsa-miR-520g-3p,
hsa-miR-520h, hsa-miR-526b-3p, hsa-miR-542-5p, hsa-miR-548aa, hsa-miR-548ap-3p, hsa-miR-548as-3p, hsa-miR-548at-3p, hsa-miR-548ay-3p, hsa-miR-548t-3p, hsa-miR-5694, hsa-miR-608, hsa-miR-6086, hsa-miR-609, hsa-miR-6127, hsa-miR-6129, hsa-miR-6130, hsa-miR-6133, hsa-miR-637, hsa-miR-642b-5p, hsa-miR-6511b-5p, hsa-miR-655-5p, hsa-miR-663a, hsa-miR-670-5p, hsa-miR-6737-5p, hsa-miR-6747-5p,
hsa-miR-6756-5p, hsa-miR-6766-5p, hsa-miR-6777-5p, hsa-miR-6780b-5p, hsa-miR-6783-5p, hsa-miR-6787-5p, hsa-miR-6795-5p, hsa-miR-6803-5p, hsa-miR-6805-5p, hsa-miR-6811-5p, hsa-miR-6812-5p, hsa-miR-6816-5p, hsa-miR-6819-5p, hsa-miR-6834-5p, hsa-miR-6840-3p, hsa-miR-6875-5p, hsa-miR-6885-5p, hsa-miR-6887-5p, hsa-miR-6889-5p, hsa-miR-7-5p, hsa-miR-7106-3p, hsa-miR-7108-3p, hsa-miR-7109-5p, hsa-miR-711, hsa-miR-7155-5p,
hsa-miR-8089, hsa-miR-93-5p

microRNA set: ZNF385A
